BL7226 (HERC4)
Homo sapiens, Harmonizome dataset NURSA Protein Complexes

Set type: protein complex
Association: protein-protein complex associations by identification of protein in complex recovered using IP-MS
Measurement: protein complex by immuno-precipitation followed by mass spectrometry

Genes (57):
HSPA8, EFCAB5, TUBB2A, VIM, SERPINC1, EIF4A2, ACTMAP, LMNA, RAB33B, UTP15, HSPA5, HSPA6, H4C1, TUBB, HDAC2, HERC4, AHI1, H2BC10, EEF1A2, DPYSL2, GTF2IRD1, DPYSL3, TUBB4B, RPS3, UBQLN4,
SCRG1, RPL13, DCD, PUS3, PRMT8, ACTG2, PRMT1, MAN2C1, CBLC, TUBB6, HSPA2, ABCF2, SMC3, ALDH1A2, TUBA3E, SMC1A, RPL8, PRPF18, ALYREF, HSPD1, MRTFB, HSPA1B, HSP90AA1, DYRK3, LSM14A,
DST, HSPA1L, NEK9, ACTG1, HSP90AB1, RPL11, SLC46A3
